# G89205CJ

Organism: Homo sapiens
Source: Harmonizome dataset GlyGen Glycosylated Proteins
Set type: glycan
Association: protein-ligand (chemical) associations curated from protein association studies
Measurement: association by literature curation

Genes (24):
- IGHD (immunoglobulin heavy constant delta)
- AXL (AXL receptor tyrosine kinase)
- NRG1 (neuregulin 1)
- HOXB3 (homeobox B3)
- LAMA2 (laminin subunit alpha 2)
- APOD (apolipoprotein D)
- HPX (hemopexin)
- ORM2 (orosomucoid 2)
- ADGRF5 (adhesion G protein-coupled receptor F5)
- MMRN2 (multimerin 2)
- SEZ6L2 (seizure related 6 homolog like 2)
- SEMA4B (semaphorin 4B)
- LAMB1 (laminin subunit beta 1)
- HP (haptoglobin)
- LYVE1 (lymphatic vessel endothelial hyaluronan receptor 1)
- CDH5 (cadherin 5)
- CFH (complement factor H)
- FCGBP (Fc gamma binding protein)
- ADGRL4 (adhesion G protein-coupled receptor L4)
- NRCAM (neuronal cell adhesion molecule)
- FETUB (fetuin B)
- SERPINA3 (serpin family A member 3)
- TREML2 (triggering receptor expressed on myeloid cells like 2)
- CSF1R (colony stimulating factor 1 receptor)

Link: https://glygen.org/glycan/G89205CJ
